Crizotinib
Homo sapiens, DSigDB

Evidence: PubChem bioassay activity

Targets (1):
- YES1 (YES proto-oncogene 1, Src family tyrosine kinase): Potency 0.6884 uM
